Organism: Homo sapiens
Source: ChEA3 tissue library, retina
Content: genes co-expressed with the factor in samples of this tissue

Co-expressed genes (300):
MLXIP, PLCB3, RBP5, PFN1, SLC25A43, FTSJ1, VANGL1, VASP, NFKB2, ITPR3, TRIM14, MICB, ARRDC2, CLIC1, CYP26B1, TWF2, PIP5K1A, EDEM1, CDC42SE1, VDR, ULBP2, FAM120A, PLIN3, NAP1L4P1, BATF3,
EIF5A, TRIP10, NFKBIZ, TEP1, FOXA1, APOBEC3B, ARF6, FLII, KLF10, MYO1C, WDR4, RGS19, TICAM1, SLC35A2, ISG15, CAP1, S100A3, ADAT3, GCSAM, PLP2, MED10, S100A6, TSSK5P, UBE2J2, TAP2,
ACO1, RANGAP1, ANKRD11, EIF2S2, NIBAN2, EPHA2, MAFG, CEBPB, SIPA1, PSMG1, LRRC8E, IRAK1, ATG101, NIP7, GLRX2, SMURF2P1, TRIM25, SNX7, BAIAP2L1, NECAP2, SDC4, GNA12, CLIC4, KCNJ5-AS1, AP1M2,
BCL2L12, TRIM32, UGCG, CHRAC1, UBASH3B, SPR, GADD45A, CHST7, DIAPH1, GCN1, ELK1, ABTB2, LRRC42, PIEZO1, DPP9, STIMATE, TEAD3, SP6, GPR39, ERRFI1, CAPZA1, ZDHHC7, ULBP3, COLGALT1, CTTN,
RRS1, STT3A, FLNA, ARHGEF10, TRIM7, RNPEP, ARPC1B, CRLF1, TOR4A, SLC16A13, MRPS10, LIF, PLEKHF1, ZNF598, SERPINB8, AP5B1, MT2A, CTC-428G20.1, PLEKHN1, POFUT1, HEXIM1, STEAP3, TAF13, CLCF1, ITPKA,
ESYT1, CCDC137, AHNAK, CC2D1B, REXO2, ITGA3, TOR1B, EIF3I, C17orf67, HSD17B1P1, DHX37, LRRC59, RTEL1, TMPRSS9, SZRD1, KCNN4, SAE1, GOLPH3, NSUN2, FMNL3, IQGAP1, COTL1, DDX3X, RPL18AP7, TM4SF1,
BCL10, VSIG10, VAMP7, WDR53, TPBG, SPAG1, SH2B3, DGKZ, CTU2, ILK, PPM1M, LGALS1, ARHGEF28, IFRD2, MCIDAS, CAPN2, FXYD5, PKN3, TNNT1, ADK, AIFM2, FPGS, FRMD8, SRGAP2D, DDX21,
ARHGEF1, SHC1, ESYT2, TBXA2R, NANP, EIF4G1, TRADD, CHMP4C, FKBP1A, FHOD1, MCTS2, UHMK1, MSN, CTB-75G16.1, NDE1, CD58, SNX9, ASL, C3orf52, GP1BA, CMTM1, TGM2, ATL3, ACTR3, HDAC7,
XPOT, UCN2, TRABD, S100A16, TFE3, CYFIP1, TLN1, SLC1A5, TMED2, NXT1, METTL1, MID1IP1, MICAL2, SLC35D2, PDF, CDK11A, TAGLN2, ATAD3A, ISM1, RP11-33O4.2, RGL3, IL23A, RHOC, ACTR2, SLC45A3,
CKLF-CMTM1, NFKB1, RARG, ELL, ITPA, MYOF, PCYT1A, RACGAP1, PPFIBP1, TCF19, NKX3-2, TPT1P8, GBX2, IRX3, MLX, SF3B4, KRT18, GNPNAT1, ACOT9, DMRT3, RP3-417G15.1, ARPC5L, PHLDA2, ZC3H12A, PACSIN3,
SLC39A1, AMMECR1L, RRAS2, TEAD4, RRP36, UAP1, UBE2A, PRPF31, PVR, GART, RP11-163G10.2, MTHFD1, NQO1, RRAS, IPO8, EHD1, P2RX5, TNFRSF10B, TSR1, TIMM8A, ELK3, GSPT1, LRRFIP1, SLC25A37, SYNJ2,
LAMP1, PPM1F, RALB, ERAP1, PEDS1-UBE2V1, CAVIN1, ANO6, TK1, CPNE7, NDOR1, EPOP, VPS4B, RP11-686D22.7, LMNB2, KIRREL1, CKLF, MSANTD3, ZC3HAV1, SEC13, PGAM1P7, MTHFD1L, SWAP70, RP11-29H23.5, FHL2, ARPC2

Transcription factor: FOXD2 (forkhead box D2)
